# FK506 binding

Organism: Mus musculus
Source: Gene Ontology annotations
Aspect: molecular function
Evidence codes: IDA direct assay; IEA electronic annotation; ISO sequence orthology; TAS traceable author statement

Binding to a 23-membered macrolide lactone FK506.

Genes annotated directly (4):
- Fkbp10 (FK506 binding protein 10): enables, IDA PMID:7493967
- Ppid (peptidylprolyl isomerase D (cyclophilin D)): enables, TAS PMID:8812478
- Fkbp1a (FK506 binding protein 1a): enables, IDA PMID:1722474; ISO; IEA; ISO PMID:9880681
- Fkbp1b (FK506 binding protein 1b): enables, IDA PMID:14592808; ISO; IEA

Identifier: GO:0005528
Parent terms: is a macrolide binding
